# amphisome membrane (GO:1904930)

Organism: Mus musculus
Source: miEAA, GO Annotations indirect mature

microRNAs (6):
- mmu-miR-1264-3p
- mmu-miR-1958
- mmu-miR-3069-5p
- mmu-miR-340-5p
- mmu-miR-362-5p
- mmu-miR-5134-5p
